Organism: Danio rerio
Source: FishEnrichr library GO Biological Process GeneRIF Predicted zscore
Set type: genes predicted for the term from their co-expression with genes already linked to it

Genes (65):
cnpy1, tor1, ncaph, asz1, prok2, dmrt1, daw1, znf574, rnf213a, kif11, cenpw, cdc14aa, ofd1, top2a, dnaaf4, uhrf1, cdk2, sycp1, foxj1a, gtpbp3, nusap1, cdc25b, pgr, aldh1a2, cftr,
piwil2, odad3, ift54, stk36, aurka, aspm, ehd1b, ttll3, dzip1l, plk1, irag2, mmp9, ttk, cfap53, anln, casp2, mustn1a, elavl2, cetn4, hmmr, ncln, drc4, cep72, ddx4, ahi1,
kif17, cdkl1, ruvbl2, wee1, cyp11a1.2, slc2a10, sass6, racgap1, ift88, esco2, cfap298, tmem67, ift56, cdh1, gsdf

Gene set: cilium organization (GO:0044782)
